Disease: intellectual disability-hypotonic facies syndrome, X-linked, 1
Species: Homo sapiens
Database: GenCC gene-disease validity submissions
Identifier: MONDO:0010663

Genes (1):
- ATRX (ATRX chromatin remodeler): moderate (x-linked, Ambry Genetics)
